Organism: Homo sapiens
Source: DGIdb

Targets (4):
- FURIN (furin, paired basic amino acid cleaving enzyme): inhibitor; GuideToPharmacology
- PCSK1 (proprotein convertase subtilisin/kexin type 1): inhibitor; GuideToPharmacology
- PCSK5 (proprotein convertase subtilisin/kexin type 5): inhibitor; GuideToPharmacology
- PCSK6 (proprotein convertase subtilisin/kexin type 6): inhibitor; GuideToPharmacology

Compound: PHENYLACETYL-ARG-VAL-ARG-4-AMIDINOBENZYLAMIDE
